POU domain binding (GO:0070974)
Mus musculus, miEAA, GO Annotations indirect mature

microRNAs (4):
mmu-miR-124-5p, mmu-miR-24-3p, mmu-miR-470-5p, mmu-miR-503-5p
